Organism: Rattus norvegicus
Source: Rat Genome Database disease ontology annotations
Evidence codes: ISO sequence orthology; ISS sequence or structural similarity

Genes annotated directly (1):
- Pcnt (pericentrin): ISO from CTD; ISO from OMIM; ISO from ClinVar PMID:16199547; 5 more

Disease: microcephalic osteodysplastic primordial dwarfism type II
An osteochondrodysplasia that is a form of microcephalic osteodysplastic primordial dwarfism that has material basis in homozygous or compound heterozygous mutation in the PCNT gene, encoding pericentrin, on chromosome 21q22. It is characterized by intrauterine growth retardation, severe proportionate short stature, and microcephaly.
Identifier: DOID:0060609
Synonyms: Majewski osteodysplastic primordial dwarfism type II; microcephalic osteodysplastic primordial dwarfism, type 2; microcephalic osteodysplastic primordial dwarfism with tooth abnormalities; MOPD2; MOPD II; MOPDII
Parent terms: is a autosomal recessive disease; is a Microcephalic Osteodysplastic Primordial Dwarfism
